Complete duplication of proximal phalanx of the thumb
Homo sapiens, Human Phenotype Ontology gene annotations

Complete duplication of the proximal phalanx of the thumb. On x-ray two separate bones appear side to side. In contrast to the proximal phalanges of the digits 2-5, the proximal phalanx of the thumb is embryologically equivalent to the middle phalanges of the other digits, whereas the first metacarpal is embryologically of phalangeal origin and as such equivalent to the proximal phalanges of the other digits.

Identifier: HP:0009608
Synonyms: Complete duplication of the innermost bone of the thumb
Parent terms: is a Duplication of the proximal phalanx of the thumb; is a Complete duplication of thumb phalanx; is a Complete duplication of the middle phalanges of the hand

Genes with this phenotype in their diseases (2):
- CHSY1 (chondroitin sulfate synthase 1): Temtamy preaxial brachydactyly syndrome (ORPHA:363417, frequent)
- RAB23 (RAB23, member RAS oncogene family): RAB23-related Carpenter syndrome (OMIM:201000)
